Organism: Rattus norvegicus
Source: Gene Ontology annotations
Aspect: biological process
Evidence codes: IBA biological aspect of ancestor; IEA electronic annotation; ISO sequence orthology

Genes annotated directly (5):
- Ip6k2 (inositol hexakisphosphate kinase 2): involved in, IEA; IBA; ISO
- Ip6k3 (inositol hexakisphosphate kinase 3): acts upstream of or within, ISO | involved in, IEA; IBA
- Ipmk (inositol polyphosphate multikinase): acts upstream of or within, ISO | involved in, IEA; IBA
- Ippk (inositol-pentakisphosphate 2-kinase): involved in, IBA
- Ppip5k1 (diphosphoinositol pentakisphosphate kinase 1): involved in, IBA

Genes annotated directly: involved in, IEA; IBA (4):
Ip6k1, Itpka, Itpkb, Itpkc

Further genes annotated to more specific terms (4):
Plcg1, Plcg2, Ptafr, Scp2

GO term: inositol phosphate biosynthetic process
The chemical reactions and pathways resulting in the formation of an inositol phosphate, 1,2,3,4,5,6-cyclohexanehexol, with one or more phosphate groups attached.
Identifier: GO:0032958
Synonyms: inositol phosphate anabolism; inositol phosphate biosynthesis; inositol phosphate formation; inositol phosphate synthesis
Parent terms: is a inositol phosphate metabolic process; is a polyol biosynthetic process; is a organophosphate biosynthetic process
Child terms with annotated genes: inositol trisphosphate biosynthetic process (4)
